Organism: Homo sapiens
Source: Harmonizome dataset DGIdb Drug Targets 2026
Set type: drug
Association: protein-drug associations by data aggregation and curation
Measurement: association by data aggregation

Genes (8):
- RACGAP1 (Rac GTPase activating protein 1)
- RAD52 (RAD52 DNA repair protein)
- DRD2 (dopamine receptor D2)
- BAZ2B (bromodomain adjacent to zinc finger domain 2B)
- KDM4A (lysine demethylase 4A)
- TP53 (tumor protein p53)
- NFE2L2 (NFE2 like bZIP transcription factor 2)
- EHMT2 (euchromatic histone lysine methyltransferase 2)

Gene set: PROCHLORPERAZINE EDISYLATE
Link: https://dgidb.org/results?searchType=drug&searchTerms=PROCHLORPERAZINE EDISYLATE
